Disease: head and neck cancer
Species: Rattus norvegicus
Database: Rat Genome Database disease ontology annotations
Description: An organ system cancer that arises in the head or neck region. This region includes the nasal cavity, sinuses, lips, mouth, salivary glands, throat, or larynx.
Identifier: DOID:11934
Synonyms: cancer of head and neck; head/neck neoplasm; head and neck malignant neoplasia; head and neck neoplasm; head and neck tumours; tumor of head and neck
Parent terms: is a organ system cancer; is a Head and Neck Neoplasms
Child terms with annotated genes: head and neck carcinoma (1942)
Further genes annotated only to more specific terms: 1941
Evidence codes: ISO sequence orthology

Genes annotated directly (6):
- Kdm4c (lysine demethylase 4C): susceptibility, ISO PMID:19339270
- Gstt1 (glutathione S-transferase theta 1): ISO PMID:21133595
- Gstm1 (glutathione S-transferase mu 1): ISO PMID:16721740; ISO PMID:20846153; ISO PMID:21133595
- Ccng1 (cyclin G1): ISO PMID:27982046
- Ccng2 (cyclin G2): ISO PMID:27982046
- Cyp1a1 (cytochrome P450, family 1, subfamily a, polypeptide 1): ISO PMID:16721740; ISO PMID:20846153
